regulation of acetylcholine uptake
Danio rerio, Gene Ontology annotations

Any process that modulates the frequency, rate or extent of the directed movement of the neurotransmitter acetylcholine into a cell.

Identifier: GO:0051631
Synonyms: regulation of acetylcholine import
Parent terms: is a regulation of amine transport
Regulates: regulates acetylcholine uptake
Aspect: biological process
Evidence codes: ISS sequence or structural similarity

Genes annotated directly (1):
- slc17a8 (solute carrier family 17 member 8): involved in, ISS
